Goldberg-Shprintzen syndrome
Homo sapiens, Alliance of Genome Resources disease annotations

A syndrome characterized by intellectual disability, specific facial gestalt and Hirschsprung's disease and that has material basis in homozygous mutation in the KIAA1279 gene on chromosome 10q21.1.

Identifier: DOID:0060481
Synonyms: Goldberg-Shprintzen megacolon syndrome; GOSHS; KIFBP-related disorder
Parent terms: is a autosomal recessive disease; is a Hirschsprung's disease; is a syndrome; is a Craniofacial Abnormalities
Evidence codes: IAGP association of genotype and phenotype; IEA electronic annotation

Associated genes (1):
- KIFBP (kinesin family binding protein): implicated via orthology, IEA based on Kifbp (Mmu), kifbp (Dre) | implicated, IAGP
